Organism: Saccharomyces cerevisiae S288C
Source: Alliance of Genome Resources disease annotations
Evidence codes: IEA electronic annotation

Associated genes (1):
- RSM23 (mitochondrial 37S ribosomal protein mS29 RSM23): implicated via orthology, IEA based on DAP3 (Hsa)

Disease: Perrault syndrome 7
A Perrault syndrome that is characterized by sensorineural hearing loss and ovarian insufficiency in females and that has material basis in compound heterozygous or homozygous mutation in the DAP3 gene on chromosome 1q22.
Identifier: DOID:0061073
Synonyms: PRLTS7
Parent terms: is a Perrault syndrome
